Muscle Degeneration MP:0000749
Mus musculus, Enrichr library MGI Mammalian Phenotype Level 4 2024

Set type: genes associated with a phenotype
Resource: http://www.informatics.jax.org/

Genes (25):
- Actc1 (actin, alpha, cardiac muscle 1)
- App (amyloid beta precursor protein)
- Atxn1 (ataxin 1)
- Cacna1s (calcium channel, voltage-dependent, L type, alpha 1S subunit)
- Cav3 (caveolin 3)
- Chkb (choline kinase beta)
- Cisd2 (CDGSH iron sulfur domain 2)
- Col13a1 (collagen, type XIII, alpha 1)
- Des (desmin)
- Dmd (dystrophin, muscular dystrophy)
- Hat1 (histone aminotransferase 1)
- Hoxc13 (homeobox C13)
- Ighmbp2 (immunoglobulin mu DNA binding protein 2)
- Itga7 (integrin alpha 7)
- Lama2 (laminin, alpha 2)
- Large1 (LARGE xylosyl- and glucuronyltransferase 1)
- Lmna (lamin A)
- Myoz1 (myozenin 1)
- Plec (plectin)
- Pmp22 (peripheral myelin protein 22)
- Scn8a (sodium channel, voltage-gated, type VIII, alpha)
- Sgcd (sarcoglycan, delta (dystrophin-associated glycoprotein))
- Sgcg (sarcoglycan, gamma (dystrophin-associated glycoprotein))
- Ttn (titin)
- Usp14 (ubiquitin specific peptidase 14)
